# NONHSAG030690

Organism: Homo sapiens
Source: miEAA, NPInter precursor

microRNAs (3):
hsa-mir-6838 hsa-mir-6807 hsa-mir-107
